# Cardiomyopathy dilated with conduction defect type 1

Organism: Homo sapiens
Source: Enrichr library Rare Diseases AutoRIF ARCHS4 Predictions
Set type: genes associated with a disease
Resource: https://amp.pharm.mssm.edu/geneshot/

Genes (200):
PLPP7, UNC45B, TNS1, PRSS42P, MYOM3, LDHD, PGM5, SLC27A6, HSPB7, CH17-472G23.4, RYR2, MYPN, MYBPC3, CASQ2, PPP1R12B, C10orf71, CKM, NRAP, TRIM54, TRIM63, PEBP4, PGAM2, MYH6, MYO18B, MYL3,
MYL2, SMTN, SCN5A, SLC41A1, JPH2, SETD7, MYOZ2, MYL4, SLC20A2, HSPB6, TBX5, TPM2, STRN, HRC, PTP4A3, SVIL, HSPB2-C11orf52, ANKRD1, PDE1C, CKMT2, HSPB8, LAMB2, MYH7, LRRC14B, POPDC2,
LAMA2, CSRP3, ZCCHC24, ASB2, MB, SPHKAP, MFN2, ALPK2, TTN, MYO18A, ALPK3, ADPRHL1, APOBEC2, COX6A2, SAMD4A, CDC42BPB, NEXN, FHL1, TNS2, TCAP, DHRS7C, SLC25A4, GOT1, FYCO1, FILIP1,
MPRIP, S100A1, DCAF6, FITM1, KLHL31, ITGA7, ABLIM1, KANK2, CAP2, STYXL2, PERM1, SMYD1, CLIC5, PFKM, SHISA4, ASB11, FHL2, SMCO1, NEK7, PDLIM5, TRDN, MYZAP, TEAD1, MYOM2, SGCG,
TNNT2, LRRC39, ADCY5, PACSIN3, SH3RF2, CAND2, SPTBN1, FBXO40, MLIP, NDUFS1, ACADVL, TNNI3K, ZBTB47, PKP2, SORBS1, PPP1R3C, ATP2A2, HSPB3, KIF13A, ADCY6, SMPX, TNNI3, FBXO32, PDLIM3, MAST2,
LIMS2, KCNIP2, DES, CACNA1C, ITGB1BP2, LRRC2, MYOCD, TACC2, ACO2, MYH7B, PALLD, ASB10, USP13, TSPAN9, UBR3, OBSCN, RP11-415I12.2, OGDH, PGM1, FABP3, CAST, POPDC1, TOM1L2, PRSS44P, PPP1R3A,
SYNPO, HHATL, SPEG, NFE2L1, TXLNB, PRKACA, SYNPO2L, MYL7, LMOD2, SRL, GPD1L, KLHL38, SGCA, PALM2AKAP2, SORBS2, TNNC1, MAP4, KLHL41, NEBL, MYL9, XIRP1, LDB3, SLC12A4, TECRL, XIRP2,
CFL2, PDE4DIP, NKX2-5, CORO6, SYNM, CMYA5, LMO7, KIF1C, FHOD3, ACTN2, PLN, CTNNA3, PROB1, AC013461.1, SNTA1, NPY6RP, ESRRA, SLC4A3, RBM24, ENO3, MYOM1, RHOQ, NMRK2, COX7A1, CLIC4
